Arabitragus jayakari: curated Gene Ontology annotations
Source: UniProt-GOA
Evidence codes: ISS sequence or structural similarity

mitochondrial inner membrane (cellular component, GO:0005743)
- MT-CYB (Cytochrome b): located in, ISS
